Organism: Danio rerio
Source: Gene Ontology annotations
Aspect: biological process
Evidence codes: IEA electronic annotation

Genes annotated directly (2):
- glp2r (glucagon like peptide 2 receptor): involved in, IEA
- gcgra (glucagon receptor a): involved in, IEA

GO term: cellular response to glucagon stimulus
Any process that results in a change in state or activity of a cell (in terms of movement, secretion, enzyme production, gene expression, etc.) as a result of a glucagon stimulus.
Identifier: GO:0071377
Parent terms: is a response to glucagon; is a cellular response to peptide hormone stimulus
